Organism: Sus scrofa
Source: Gene Ontology annotations
Aspect: molecular function
Evidence codes: IEA electronic annotation

Genes annotated directly (1):
- MFSD2A (MFSD2 lysolipid transporter A, lysophospholipid): enables, IEA

GO term: lysophosphatidylcholine flippase activity
Catalysis of the movement of lysophosphatidylcholine from the exoplasmic to the cytosolic leaflet of a membrane, using energy from the hydrolysis of ATP.
Identifier: GO:0140348
Synonyms: lysophosphatidylcholine flippase activity (exoplasmic to cytosolic leaflet)
Parent terms: is a glycerophospholipid flippase activity
